Organism: Homo sapiens
Source: Harmonizome dataset Klijn et al., Nat. Biotechnol., 2015 Cell Line Gene Expression Profiles
Set type: cell line
Association: gene-cell line associations by differential expression of gene across cell lines
Measurement: gene expression by RNA-seq

High expression (1641):
PLCD1, H4C5, ATAD5, NUP214, ACSM3, LRIG2, H2BC18, LOC729737, H2BC7, H2BC15, YOD1, SEPTIN8, ERI2, AMHR2, SNORD14E, SNORD14D, SNORD14C, LINC01011, SNORD59B, SNORD59A, MIIP, H1-2, SH3BGR, SNORA29, H2AC15,
MSH5, GOLGA2, SNORD54, RHCE, BMP2K, SNORA56, NARF, MATN1-AS1, MSH5-SAPCD1, CROCCP2, H2BC21, CIZ1, H3C2, SNORA59A, PGBD2, SRRM1, LOC100506596, CPED1, ALDOC, MAN2A2, MARCHF8, NMU, RSRP1, SNORD5, KLF3-AS1,
HERC1, SNORD97, HSPA1A, NFKBIL1, ZNF692, SNORA63, HSPA1B, ABHD5, BMS1P4, ORC1, DCP2, EIF1B-AS1, HSDL2-AS1, LOC100132287, LOC100288069, SNORD33, VPS13D, MATN1, SNORD38A, RFESD, SNORA4, LINC01347, ZUP1, CCT6A3P, UBAC1,
DYNC2I1, PHF19, KIAA1958, PPIG, TOP3B, TET1, ZNF496, MIR3620, FAM193B, SLC25A41, LOC150776, LINC00115, LOC100133331, PMS2P3, SNORA20, PRORSD1P, NARF-IT1, ZNF775, ALDOA, MIR1304, LMBR1L, SLC25A37, HSPA1L, H3C10, TBC1D22B,
PNCK, NUDT4, TTLL3, C22orf39, SCART1, ZNF442, H2AC13, LOC100506235, HIC2, SNORD45C, LOC100287497, HMBOX1, SNORA50A, EIF1B, RPL14, SAPCD1, SPATC1L, DYNLT2, STAR, LINC01000, SLC6A8, PI4KAP2, ZNF595, SENP7, SNORA8,
AGAP11, NKTR, USP48, LOC100129148, H2BC20P, FBXO6, H2BC17, CCDC174, H2AC7, SNORA18, H2BC11, KLHDC8B, H2AC11, WASHC1, WASF2, MXD1, ICAM5, DNAH14, SNORA81, FAF1, CDC45, SRSF4, PI4KAP1, SNORD94, TMEM135,
PIM1, H3C4, RBM33, KCNH2, GLUL, MPP1, RRP8, RBM15, CDT1, P4HA1, ATXN2, HNRNPA1, PBX2, USP15, ANP32B, SYDE2, H2AC17, WASH2P, TMUB1, MTHFR, SNORD46, SNORD32A, RNF168, HNRNPLL, BRAF,
KIF2C, WHAMMP3, ACTMAP, RILP, VAPA, LINC01003, MIR3153, MIR1248, PAN2, FBXW4P1, KCNQ1OT1, STAT5B, RSRC2, CDC14A, CLIC2, PICALM, PKLR, CEP57L1, SNORA70, H2BC8, CRELD1, H2BC4, GAPVD1, LOC100506486, SETD5,
STXBP2, KMT2E-AS1, SEMA4C, TRAPPC8, WASH3P, TMPPE, LOC100134822, ARG2, SNORD38B, CEP85, PHF1, LNPK, FAAHP1, KRABD3, SNORD73A, ZNF143, BRD8, PCTP, LINC01311, SWI5, TMEM217, CNOT10, SND1, YDJC, ABHD16A,
SNORA1, KMT5A, NCOA4, H2BC13, TMEM74B, TFR2, PPP1R15A, JMJD1C-AS1, GMPPA, H2BC6, SNORD74, LOC646719, ZNF800, STRIP2, RNF5, SNORD75, CREBRF, GORASP1, CSNK2B, PNISR, BHLHE40, NRDC, CLK3, MIR616, OPLAH,
MIR943, CHD2, CRKL, R3HDM4, VEGFA, ZNF212, YIF1B, PCSK4, HDAC6, BTNL9, UBR4, ZSCAN9, BAG6, SEC31A, SNORA21, LRIF1, DNAJB1, NOSTRIN, EPB41, SNORD76, TNPO3, ST3GAL2, MDC1, MAPRE3, RBP5,
FBXO42, ZBTB34, GABBR1, MIR4742, APOC1, SNORA53, FRRS1, ZNF436-AS1, ZBTB17, ACCS, CCDC136, ARL15, PPP1R26-AS1, ERMAP, PRDM10-DT, MIR1254-1, AURKC, LOC100508329, SNORD27, APRG1, SNORD4B, ELAPOR2, UBE2Q2P1, MOB1B, SNORD36B,
NDUFS7, SNORA33, CRADD, ATF2, RASGRP4, ZNF451, MIR324, JAK2, H1-4, ADGRV1, RICTOR, SNORD35A, ANO10, PRKAR2B, TRIM6, MED15, ZAN, MED8, ZKSCAN8, CUL7, WSB1, CENPC, STXBP5-AS1, SNORD26, IKZF4,
MVD, SEC24C, TMEM200B, ARHGAP19-SLIT1, PPIL2, CDAN1, C6orf136, LINC01023, LOC81691, USP20, MEIOB, ING3, FHL3, SLC25A25, ADCY10, SIRAL2, CCNL1, C12orf76, GAB3, WHR1, DHDH, PRRT1, AGAP5, GFOD3P, PANK4,
KCNQ4, FAM229A, RANBP9, KDM3A, MTND2P28, CFAP53, KCNMB3, MIR761, ADAMTSL4, LOC100505951, PEX14, SNORA7A, H4C8, KLHDC10, IL23A, SNORD103B, H2AC6, SASS6, SDF2L1, HSPA6, SNORD21, MIR637, MIR4639, TBP, CCNL2,
NKAP, ABL1, FCHO1, FUT2BP, MT-TL2, OTUD3, RINT1, ATP6AP1L, ABRAXAS1, SYF2, NHLRC4, ESS2, NFE2, ST7-OT4, ZSCAN16-AS1, CEP152, BLVRB, EIF2B3, HAUS3, CACNA1I, LOC100507547, ATXN2L, ANKRD9, TRIM24, PDCD6IP,
NOAZFP, MED13L, NBAS, CCDC61, LOC100288123, C1orf174, SNORD24, PPP2R5C, SNORD100, MT-TS2, NDST2, DIP2A, IQUB, LOC100506014, SNORA62, PRRC1, SLC11A1, GIPR, MAPK1, PTPN23, DMXL2, MYLIP, ZBTB37, MAFG, WRN,
SNORD37, ACSS2, MTX2, AKAP8L, TSSK3, SLC4A1, NOS3, SEC24B, H2AC12, ARL8B, GTPBP2, FNIP1, TUBB1, ZSCAN12, LRRC70, RPS28, LOC644656, LEPR, AGAP6, ZKSCAN3, CPOX, CCNG1, ZNF175, DNM2, RPS3A,
ZNF852, MCEE, KRT10, GOLGA6L5P, FUT1, RSBN1, GNB1L, MKRN2, DHRS11, ZNF184, LOC646471, RIPOR3, CFAP210, FADS1, ZC3H6, C2CD2L, MAP3K4, NELFA, NEU1, HK1, GOLGA8B, PEX12, TRAPPC11, TBPL1, POFUT4,
EFCAB10, SNORD29, TMEM161B, GTF2H4, CROCCP3, MLLT10, KSR1, UQCRH, CIRSR, CASS4, ASH2L, SNORD45B, SLC25A1, SNORA25, OGFOD2, DNAJC6, USO1, TMEM91, FAM117A, YIPF2, SEC13, SNORD45A, POT1, LATS1, LMNTD2,
SDHAP1, UROD, ATAD2B, ATP5PO, MYLK3, GMPS, TCERG1, SNORD48, ARHGAP19, TRMT2A, PLCXD1, LETMD1, TRIM6-TRIM34, GOLGA8A, SPEN, SPAG5, RCL1, ZNF282, PIP4P2, ZNF83, MTFR1L, CWC22, SNORD6, POLR1H, EFCAB12,
MAN1A1, SOCS1, PRKAB1, THOC2, PAXBP1, SPIN2B, MARCHF3, TMEM116, FBXL13, RPP21, MLXIP, UBE2L3, C14orf93, LOC256880, LOC692247, ARPC4-TTLL3, RREB1, SCAP, UBR2, FOXO4, MORC3, TMOD1, SNORA40, GAB2, MIR4687,
ZNF445, STAT5A, DNAAF3, MIGA2, ZNF138, SNHG32, PCAT6, ZNF609, LOC100286925, VDAC2, CDKN1C, LUC7L2, KCNIP2-AS1, ARRDC3, KRT10-AS1, SLC17A7, TMEM242, RFX1, ZRANB2-AS1, SNORD101, SNORD50A, FASTKD1, EP400P1, BBS4, BTN2A3P,
MIR7-1, ARL4A, SNORD34, CRPPA, SOCS2, SLC26A5, EXOC1, STXBP5, LOC100128416, C4orf33, RBAK-RBAKDN, ZNRF2P2, CHML, UBXN1, C6orf163, PJA2, RPS15AP10, TIMM23B, ATG9B, PHF21A, KLHL15, ODAD1, PARP16, NR6A1, HERC2P2,
SNORA64, CCDC9, ZC3H11A, DOCK11, ZBTB40, ATP2A1, HHEX, NUDT4B, FANCD2, ANKRD27, KAT8, PPIL4, ABCA7, CNNM2, RFK, BBC3, AGO3, ADAT2, LDB1, GNRH1, PHF3, MIR939, DNMT3B, CRBN, ITGA2B,
DMXL1, CISH, VRK3, MED12, PPM1F, ZNRF2P1, AP3M1, LOC100128908, SRRM2, SNORD15A, POFUT2, ELP2, LYL1, KDM4B, HOXB9, H2BC12, BNIP3L, FBXO24, SNORD79, ANKMY2, PARGP1, MIR877, SNORD102, SNORD2, LOC100131564,
FAXDC2, PGGHG, CEP44, SVBP, BUB1, CCDC28A, GRIK1, CARD8-AS1, SNORD28, DPY19L2P3, UBN2, SNORD22, KIF5A, SNORD98, SNORD30, HP1BP3, INTS6L, SNORD103A, IMMP2L, HCG27, TMEM209, ZNF273, SNAI1, KMT2C, RLF,
GPANK1, PHF6, NUDT13, SPEN-AS1, GAD1, ZFYVE28, ALKBH7, TSLIG2, ZNF117, LOC100288162, COLGALT2, ACVR2B, TMEM63B, CLASP2, C8G, ERV3-1, RAB5A, FANCD2OS, HMBS, PPOX, ZKSCAN8P1, TTBK2, SNORD42A, RNF5P1, LOC644794,
SNHG3, SHPRH, SSB, CELA2B, LOC100130691, EOLA2-DT, GP6, DGCR8, DCAF15, CENPH, PHOSPHO2, IER5, NGLY1, GABPB1, LSM2, GEMIN2P2, SCML2, KCNIP2, CEP57, RNF32-DT, CASP9, H2BC5, CYTOR, ZNF391, MISO1,
PROCA1, SAXO2, LTBP4, TSLIG3C, WHAMMP1, TRAFD1, FBXO30, DLGAP1-AS2, PITHD1, FAM78A, ZNF767P, DNAJC4, SGMS1, TMEM183A, UBR3, SLC13A4, RAB3IL1, SNORD31, COQ10A, SCARNA13, AKAP19, ECI1, LOC100289230, COPZ1, GCAT,
NQO2, BCOR, LOC283788, FLJ38717, EXOC4, THAP1, LOC100507656, BAZ2A, KATNA1, WDTC1, PRDM10, NUB1, MIR1909, LOC399900, SNORA48, LZTR1, SKIC2, PCGF1, IFT172, PCP2, SNORD19, COPB1, APTR, ASAP3, SNORA72,
KCTD7, CCSAP, UQCRHL, TRIT1, SNAP29, AHSA2P, KDM6A, SCAF4, SNORA71C, SREK1, PDCD2, CCNA2, ZBTB26, AARS1, GGA3, LOC100505620, PABPC1L, DNHD1, ZCCHC7, VPS33B, EGFL8, NLRP1, FDFT1, LOC100507291, EPRS1,
CNOT3, RHOT1, BRD4, GOLGA3, MIR4292, DDIT3, TMEM214, ANKHD1, TBX19, LYSMD3, PPP2R2D, SFSWAP, DCTN4, AFG1L, LOC100129917, KCNN1, SDHAP2, LOC728323, ANK1, H3-5, TTC32, LOC100507071, SSX2IP, MEX3B, ANKRD23,
FOXH1, MIR4745, FAM133B, EZH1, STAG2, LINC00999, CAPN11, KXD1, SNORA75, OSBPL9, SNAPC3, CRLF3, RAB24, PCBP1, FZD4, SNORD35B, SNORA27, PPIH, SLC4A9, TLK1, ANKRD39, DMTF1, XPO7, PDIK1L, LTN1,
TXNRD2, ARV1, CLCN6, INTS11, KLC4, ANKZF1, TBX1, EPM2AIP1, ZNF277, TEC, EML2, PFKFB4, MUS81, PYCR2, RDH13, BBLN, CCNDBP1, AKAP9, RTL10, IRF2BP2, MIS18A, VAMP7, TESK2, GMPR, TRIM39-RPP21,
RAPGEF2, UVSSA, TTN-AS1, KDM3B, TRAF6, CLK4, AAAS, APOE, ANKHD1-EIF4EBP3, NRN1L, HCG11, SNRNP48, HIPK1, CCDC162P, CDK1, LINC00933, MKS1, PAXBP1-AS1, ISYNA1, RNF166, ZNF431, KLHL17, GMEB1, PLK4, MYB,
EMD, PIDD1, CCDC12, SLC7A5P2, KIF2A, KNTC1, FOXD2-AS1, RBM28, DENND4B, MRPL40, CCDC22, KMT5C, INAFM1, DCST2, BACH1, VARS1, ZFC3H1, PI4KA, SMAP2, DEPDC4, SEC24A, MIR4707, SLC5A2, ILRUN, LY6G5B,
SAP30, NPPA-AS1, ARID3A, METTL5, CPLANE2, THUMPD1, SUSD1, TAF1L, BNIP1, SGO1, MIR4517, POLG2, BRAP, FAM184A, TRNAU1AP, SCAF8, EGFL7, PLPPR3, FAM8A1, RPS6KC1, ATP6V0A2, UBXN7, HADHA, SNORD52, FAM89A,
LRCH4, CREG1, ZNF205-AS1, SNORA60, SCARNA27, SNORD68, TTC21B, H3-3A, BRPF1, PPP1R12A, STARD4, MIR1182, ELP4, CMTR1, LDHA, GNL2, ABHD18, OCLM, ACIN1, APOL4, TPST2, SNORA3B, EIF1, TMEM167B, FBXL20,
CCDC71L, MAP2K5, STX2, ZMYM6, C16orf95, TAF1D, MAD2L2, TRMT11, SNORA6, FAM76B, NPL, BSX, AGER, PPT2-EGFL8, HBS1L, LOC100630918, NIPSNAP3B, PPP1R3E, EIF2AK1, ABCB7, RNF2, EEF2, AURKAP1, POLR1HASP, XAB2,
MAP3K7, ZNF321P, SYNGAP1, SNORA66, LOC100506844, NCAPG2, PBLD, MAP2K7, ZNF764, ACRBP, GDPD1, LOC441124, PDE4DIP, PHKA2-AS1, SPIN2A, TSGA13, HBP1, CATSPERD, ZSWIM1, NBEAL2, EYA3, C1orf162, ASNS, HAUS4, BRWD1,
DYRK3, RPL11, ZNF449, MON2, KIAA1328, NOP53, ACBD3, ZNF816-ZNF321P, SF3A2, AHI1, FRG1BP, KLHL24, SNORA23, HSDL1, TAF8, UBR5, DRD4, ZNF100, PHKA2, GATA2, YJU2B, GATAD1, CSAD, DNAJC9-AS1, PRPF40A,
POTEKP, SNORA69, EXD3, JARID2, TBC1D23, DARS1, LOC100129924, EDARADD, MZF1, KDM5C, ATP8B3, TGFBR3, LOC401320, USP19, SNORD14A, RBM41, OTUD5, NSUN6, ESYT1, MT-TH, APBB3, YWHAH-AS1, PRIM1, LOC100506504, CBS,
CFAP58, LOC143666, FAHD2B, CDK11A, SNORD25, MACO1, NPRL3, CTH, RUSF1, MAPK6, ZNF322, STK11, SNORD55, GPKOW, RHOT2, HSP90B3P, ZNF619, LOC391322, CLDND2, RPS12, INSRR, STK40, WDR45, ENO1, ZBED6,
SAP25, RAD51-AS1, SKA1, SLC35E2B, EIF4E, MTIF2, FBXO8, LINC01176, MIR4315-2, SH2D2A, TNIK, MICU1, RYBP, ZMYND8, RAC3, PPP1R27, GPR68, QKI, CDC25C, TRPC4AP, RPS8, INTU, LOC643072, CCDC163, SMC6,
INPP5E, ZNF823, CLPX, KYAT1, MAPDA, COG5, SNORD18A, LOC100289561, MRPL2, PAQR3, UXT-AS1, DGCR6L, ZNF460, APOBR, TAF1, CPSF1, PPM1H, FLCN, CDK11B, SNAP23, ZBTB3, TVP23C, ANKRD37, EIF2D, YARS1,
RNF24, TRIM52, ANP32A-IT1, LOC642236, SNORD14B, SUPT3H, ATF6B, STAG3L4, ST7, HINFP, CMBL, SNRNP27, FBXL12, TENT2, MINDY4, MED23, UQCRC2, RAD54L, FDXR, APOBEC3D, LOC100272217, ATG10, TSTD2, LTK, MALAT1,
AKAP17A, HNRNPF, MND1, DHRS4L1, HECTD4, SMYD3, LINC01530, TMEM161B-DT, SNORA32, ZNF558, NMD3, ARNT, MOV10, MCF2L2, GADD45A, GALNT12, SLC9A5, BCL6B, EXOC6, TMLHE, KDM1B, ANKRD10-IT1, SPAG4, MLH1, ZNF74,
COLEC11, LINC00482, SERPINB9, WASH7P, TSEN15, TTLL13, ZNF467, SRP72, PATL1, ALOX12, TRANK1, PLA2G4B, ZNF441, DGCR11, SERINC4, SLC6A6, LOC100652894, CLASRP, MKLN1, ST7-AS2, SNORD18B, EOLA2, SEPT5-GP1BB, N4BP2L2-IT2, ZBTB43,
MKRN1, RPSA, NIPBL, TNNT1, PRELID3A, GOLGA4, B9D2, PP2D1, BAG4, MDH2, ARRDC3-AS1, RHOG, RDM1, GPBP1L1, MAMDC4, NDUFV2, LINC00174, ATP6V1F, SERTAD3, CHCHD3, PPM1J, ERMARD, BTAF1, SNORD36C, POLD1,
ZNF678, YIPF4, PCCB, DXO, HIVEP1, SERPINB6, BOLA3-DT, QARS, CHPT1, NLK, LINC01004, C6orf89, RPL18A, MIR600HG, YPEL1, ANKRD36B, MSS51, CEP135, MIR210HG, SLC25A42, SNORD44, CDK5RAP3, THUMPD3-AS1, DYRK1A, HROB,
MAPK8IP3, TAS2R20, LARP1B, MTRF1L, DGAT1, UBA6, NFXL1, RUMY4, RPL32, TMEM81, RNASEL, LOC100134091, CAPN7, CCNH, HDDC2, ZGRF1, RXRB, CFAP70, CCT8, SRRM2-AS1, SPTB, MIR3916, CCNY, LINC00526, FAM13A-AS1,
EME1, ATP5MC3, SCARF1, MAPRE2, COPG2, DRAM2, CLIC1, LSM11, USP21, ZNF555, BCKDHA, CCNI2, EEIG2, VSIG10L, MYCL, LONP1, EPS15, LOC100507053, AFDN, RUMY2, CNTRL, NKAPP1, SLC2A3, FAM13A, AVL9,
MIR548D1, PTCH2, ARL5A, LOC728743, NHLH1, CWF19L2, TPR, INMT-MINDY4, MIR4685, MIR4746, GIGYF1, PABIR3, FHIP2B, NSUN5P1, STIM1, LOC100508782, NUCB1, PCMT1, KLHL21, ZRSR2, WNK4, MIR1306, MIR548AA1, LOC100132356, LOC731605,
SLC13A3, SHROOM1, ITPKA, DNAJB4, LOC283887, MZT2A, C18ORF21, HSF2, MTRNR2L1, HSF4, MATK, GSE1, SPC25, AMFR, SEPTIN5, LOC646762, PRDX6, SPG11, CRYZL1, APAF1, CARD9, TBC1D32, PPFIA4, ATP11B, PPP2R5A,
CIB2, PGAM1, SMG1P3, GUSBP2, TTC7B, E4F1, RNF214, LOC730257, PLD1, DNPH1, KLHL36, ELF2, THAP9, FAM193A, PLEKHM1P1, ZNF846, MAN2C1, MIR17HG, FN3K, ZNF792, MYSM1, SNORD119, SPATA9, BBS7, IDH1-AS1,
IQSEC2, SNORD10, NR2C2, MICALL2, PMS2CL, TSC22D2, EIF3K, PLEKHH3, MIR4461, SNORD58C, MT-TG, MAPK8, ATP5IF1, SNORA71A, MT-TM, PRO0611, RANBP1, PRICKLE3, RNF181, RRM2, PPIE, LOC644961, LOC728613, D2HGDH, EMC3-AS1,
IFITM1, RNF113A, CATSPERH, RPS27, PRRC2A, MYO1F, ERO1B, SMARCC1, C1QTNF12, UXT, ASH1L-AS1, RAP1GAP, RBMX2, GALM, SNORA55, SARS1, RO60, MIR4426, MTF2, REEP6, DCAF17, LCA5, MRPL30, PKN3, DGKQ,
LOC440600, PHF7, PPT2, BSDC1, IDUA, PGBD1, LOC100130428, LINC01128, RBAKDN, DDHD2, DOT1L, RWDD3, MPC1, HMGB2, SMG1P5, OARD1, STX5, MED28, TMEM41B, APOM, ZBTB39, LRRC56, RAG1, ZNF274, FAM53C,
KASH5, PLEKHM2, ELF4, PGM3, PER1, HDAC5, LOC440300, BMS1P20, LRRC74BNL, KCND1, SNHG1, WASHC2C, OCEL1, TNXB, PVT1, ZC3H15, NFATC3, ST7-OT3, MIR639, RPLP2, TEX19, SP1, TMEM101, PIK3CB, CYP51A1-AS1,
GGT7, UFL1, THAP7, UFD1, OGT, TESMIN, WDR48, SNORD77, HMGN1, ARF1, LOC399491, CDC34, ATP7B, RPL22, ITGAM, MLXIPL, MT-TR, VPS26C, SNORD78, HCG25, FGGY, RPL9, RPL19P12, ZKSCAN4, DDIT4,
MIR647, KDM7A, SNORD58A, PRELID2, TRIM33, OSBPL6, RNASET2, SDE2, LENG8, TRIM4, CLK1, EBLN2, APIP, RPL23P8, C11orf65, HNRNPA1P10, RBM22, SNHG33, CSNK2A2, RNF32, VARS2, ZNF785, MAK, GAS5, MARCHF6,
METTL25B, TALDO1, TOP1MT, RGS9BP, BNIP3, ZBTB5, POLR3D, VHL, LOC730098, POM121C, LGALS8-AS1, SNORA3A, LOC400927, PRSS53, PARP6, CNKSR3, LOC653160, IPO11, MMADHC, RHOBTB1, HIGD2A, SCOC-AS1, MIER2, CHD9, ATF1,
ARHGAP11B, ZNF833P, COA6, EP400, CEP20, SUPT7L, LOC339666, C1orf52, MIR4751, FOXN2, COPS2, HSP90AB1, IST1, PRPF38A, CPAP, RUMY1, OGA, MPC2, MT-ND4L, FLT3LG, ZNF385C, CNBD2, SPSB3, ENTPD3-AS1, LINS1,
LOC100289580, SNHG5, HSP90AB3P, TOB2P1, TLCD4-RWDD3, RPL7, BET1, MIR1914, CRY1, SYCP3, ZFPL1, NPHP4, DCDC2B, PRX, IMMT, REXO1, CFAP36, MARK4, FGF11, COG7, DDX50, SNORD20, AGO4, WDR38, TOMM20,
QPRT, NUP205, PLEKHH2, ATP5MC2, CCDC17, THSD1P1, KRABD5, RPL27A, TAF12, ARIH1, NDUFA1, ARID3B, SERHL2, MTERF2, ARHGEF6, PSMD6-AS2

Gene list: K-562
Human chronic myeloid leukemia in blast crisis established from the pleural effusion of a 53-year-old woman with chronic myeloid leukemia (CML) in blast crisis in 1970. (BRENDA Tissue and Enzyme Source Ontology, BTO_0000664)
